GO term: microtubule nucleator activity
Species: Homo sapiens
Database: Gene Ontology annotations
Description: The action of a molecule that provides a shape mimicking the end of a microtubule to seed the formation of a new microtubule via self-assembly.
Identifier: GO:0140490
Synonyms: microtubule nucleation template activity
Parent terms: is a molecular template activity
Aspect: molecular function
Evidence codes: IBA biological aspect of ancestor

Genes annotated directly (2):
- TUBG1 (tubulin gamma 1): enables, IBA
- TUBG2 (tubulin gamma 2): enables, IBA
